# T helper cell, Liver

Organism: Homo sapiens
Source: CellMarker 2.0
Tissue: Liver
Condition: normal

Marker genes (12):
- ABCB1 (ATP binding cassette subfamily B member 1): single-cell sequencing (PMID 28622514)
- CAPG (capping actin protein, gelsolin like): single-cell sequencing (PMID 28622514)
- CD3: experiment (PMID 29117436)
- CD4 (CD4 molecule): experiment (PMID 29117436)
- CD69 (CD69 molecule): single-cell sequencing (PMID 28622514)
- DPP4 (dipeptidyl peptidase 4): single-cell sequencing (PMID 28622514)
- DUSP1 (dual specificity phosphatase 1): single-cell sequencing (PMID 28622514)
- GZMK (granzyme K): single-cell sequencing (PMID 28622514)
- IFNGR1 (interferon gamma receptor 1): single-cell sequencing (PMID 28622514)
- PARP8 (poly(ADP-ribose) polymerase family member 8): single-cell sequencing (PMID 28622514)
- PVRIG (PVR related immunoglobulin domain containing): single-cell sequencing (PMID 28622514)
- SLC4A10 (solute carrier family 4 member 10): single-cell sequencing (PMID 28622514)

Cell Ontology: CL:0000912
Papers: Landscape of Infiltrating T Cells in Liver Cancer Revealed by Single-Cell Sequencing. Cell 2017 (PMID 28622514) | Isolation, Cryopreservation, and Immunophenotyping of Human Peripheral Blood Mononuclear Cells. Current protocols in toxicology 2017 (PMID 29117436)
